GO term: 4-aminobutyrate:2-oxoglutarate transaminase activity
Species: Caenorhabditis elegans
Database: Gene Ontology annotations
Description: Catalysis of the reaction: 2-oxoglutarate + 4-aminobutanoate = L-glutamate + succinate semialdehyde.
Identifier: GO:0034386
Parent terms: is a transaminase activity
Aspect: molecular function
Evidence codes: IEA electronic annotation

Genes annotated directly (1):
- gta-1 (putative 4-aminobutyrate aminotransferase, mitochondrial): enables, IEA
